cellular extravasation
Homo sapiens, Harmonizome dataset GO Biological Process Annotations

The migration of a leukocyte from the blood vessels into the surrounding tissue. (Gene Ontology, GO_0045123)

Link: http://amigo.geneontology.org/amigo/term/GO:0045123
Set type: biological process
Association: gene-biological process associations from curated gene annotations
Measurement: association by literature curation

Genes (9):
PIK3CD, TREM1, ITGA1, ITGAM, ITGB2, AZU1, PIK3CG, CCL2, JAML
